Transcription factor: ZSCAN32 (zinc finger and SCAN domain containing 32)
Species: Homo sapiens
Database: ChEA3 tissue library, osteoblast
Content: genes co-expressed with the factor in samples of this tissue

Co-expressed genes (300):
MFAP3, ZNF597, ZNF582, ZNF134, HMG20A, ZNF304, ZNF112, ARMCX5, ZNF416, ZNF45, WDCP, ZNF30, ZNF671, AMMECR1L, TTC23, AREL1, EAF1, IPPK, LUZP1, DCTN5, SDAD1, ZNF816, ZNF18, FBXW11, USP38,
ABHD17B, ZNF613, EIF4ENIF1, LYSMD1, TNKS2, DENND5A, ZNF879, ELMO2, PGM3, TASOR2, DDI2, ZNF174, OCRL, ATXN1L, ZSCAN9, RNF216, EXD2, ATG16L1, ZNF132, AL022067.1, DCAF12, NRBP1, CMTM4, ZBTB5, KLHL18,
G3BP2, ANKRD46, IST1, ZNF614, PARG, TSTD2, UTP14C, FASTKD5, ZNF420, STRIP1, ZBTB33, VCPKMT, VPS26B, NCKAP1, RPS6KC1, ZNF649, ZBTB6, ZNF778, ZNF852, MIER3, ZNF81, WDR82, FAM168B, ZNF322, SPTLC1,
HIPK1, MSANTD4, SPARC, RP11-686D22.7, LRP6, GPR107, GCC1, KLHDC10, ZNF41, ZNF317, XXYLT1, ATAD1, PIP4K2B, CHST15, CMTR2, SH3GLB1, FAN1, AP1G1, EDEM3, N4BP1, ATR, DHX29, TRAPPC10, OTUD4, ZMPSTE24,
KLHL20, ZNF551, PEX11B, PLEKHA8, YWHAG, FBXO30, PDIK1L, ATP10D, SEPTIN2, UBFD1, PAFAH1B1, SLC67A2, UBE3C, SGPL1, COPB1, TMEM117, RNF6, ZNF287, RALGAPB, TANC1, ZNF615, TRIM68, DAAM1, NAP1L3, ZKSCAN2,
COG3, ASTE1, C9orf72, ATXN7L3B, AP4E1, PDPK1, SETD2, SLC25A44, DICER1, RANBP6, EDIL3, SLC9A6, ZNF24, RC3H2, SLC71A1, TMEM41A, EVI5, ABHD13, NUFIP2, DDX20, AFF4, ATRN, UBR3, ZNF625-ZNF20, NCDN,
BBS12, MTDH, ZBTB49, NEU3, ZNF17, TOR1B, SLC7A6, USP46, ZNF260, RNF19A, ZDHHC5, PHAF1, UBN1, ASB7, WWP1, MBLAC2, ZBTB40, MTM1, WRN, SCYL2, PALS1, TMEM87A, ZC3H7A, PAPSS1, SEC31A,
KLHL9, PIK3R4, GPRASP2, XPNPEP1, ZNF140, MAPK1, CCDC47, CUL2, NDST1, BTN2A3P, FAM91A1, ZNF136, ZNF57, SEC24B, CSRNP2, CCDC186, IREB2, ABRAXAS2, CTD-2514C3.1, TMEM181, RP1-130H16.18, PRMT9, OSBP, TM9SF3, STX12,
CCNT1, PARVA, PRKACB, CCDC126, CTNND1, ITCH, ZFP37, MRPS31P4, GLUD1P3, AMER1, MKRN2, PHF8, ZNF566, ZNF594, BAMBI, BTRC, COG5, POLR3B, DNAJC3, SS18L1, HIF1A, FZD6, DNAJB14, HIVEP1, SPECC1L,
TRAPPC11, VIPAS39, ANO6, ELOA, CTNNA1, EFR3A, AMMECR1, MAN1A2, POLR1A, KIAA0232, FBXO34, MED23, SCAF11, ZNF34, CCNJ, CCNT2, IGLV5-52, GALNT10, GSK3B, ADSS2, CDK6, RAB3GAP1, GAPVD1, GSPT2, AZIN1,
ARCN1, MAGT1, OXSR1, SLC39A6, FBXO42, ATP2C1, IDE, ALG6, LINS1, EFCAB10, SLC37A3, RNF41, CDK12, ZNF398, ZNF12, SEPTIN11, ZNF491, SMARCAD1, SHOC2, ZNF14, ZFP69B, PUM2, ARHGAP42, TBCEL, ZNF275,
ZNF510, ZNF616, ZSCAN21, PKNOX2, ANKRD52, KDM5B, ARFIP1, ZBTB18, ARMC2, LEMD3, DTWD2, RAF1, AFAP1, FBH1, ZNF658B, LRP12, MAP3K7, PRUNE1, GPRASP3, CALHM5, ICE1, WDR26, SEL1L, KMT5B, MAP4K5
